TG(20:4(5Z,8Z,11Z,14Z)/16:0/18:4(6Z,9Z,12Z,15Z))
Homo sapiens, Harmonizome dataset HMDB Metabolites of Enzymes

Link: http://www.hmdb.ca/metabolites/HMDB54039
Set type: metabolite
Association: protein-metabolite associations by manual literature curation
Measurement: association by literature curation

Genes (34):
- APOA1 (apolipoprotein A1)
- APOA4 (apolipoprotein A4)
- APOA5 (apolipoprotein A5)
- APOB (apolipoprotein B)
- APOC3 (apolipoprotein C3)
- APOE (apolipoprotein E)
- CD36 (CD36 molecule (CD36 blood group))
- CEL (carboxyl ester lipase)
- CES1 (carboxylesterase 1)
- CETP (cholesteryl ester transfer protein)
- CPT1A (carnitine palmitoyltransferase 1A)
- CPT1B (carnitine palmitoyltransferase 1B)
- CPT2 (carnitine palmitoyltransferase 2)
- DGAT1 (diacylglycerol O-acyltransferase 1)
- DGAT2 (diacylglycerol O-acyltransferase 2)
- LIPA (lipase A, lysosomal acid type)
- LIPC (lipase C, hepatic type)
- LIPE (lipase E, hormone sensitive type)
- LIPF (lipase F, gastric type)
- LIPG (lipase G, endothelial type)
- LPL (lipoprotein lipase)
- MGLL (monoglyceride lipase)
- MOGAT1 (monoacylglycerol O-acyltransferase 1)
- MOGAT2 (monoacylglycerol O-acyltransferase 2)
- MOGAT3 (monoacylglycerol O-acyltransferase 3)
- MTTP (microsomal triglyceride transfer protein)
- P4HB (prolyl 4-hydroxylase subunit beta)
- PLB1 (phospholipase B1)
- PNLIP (pancreatic lipase)
- PNLIPRP1 (pancreatic lipase related protein 1)
- PNLIPRP2 (pancreatic lipase related protein 2 (gene/pseudogene))
- PNPLA3 (patatin like domain 3, 1-acylglycerol-3-phosphate O-acyltransferase)
- PNPLA4 (patatin like domain 4, phospholipase and triacylglycerol lipase)
- SLC27A1 (solute carrier family 27 member 1)
